Organism: Mus musculus
Source: Enrichr library MGI Mammalian Phenotype Level 4 2024
Set type: genes associated with a phenotype
Resource: http://www.informatics.jax.org/

Genes (31):
Ncf1, Cd44, Cttn, Clic4, Esm1, Esr1, Entpd1, P2rx4, Sox18, Ifngr1, Nos3, Ngf, Lipg, Hprt1, Rock1, Mfsd2a, Atp2a3, Ptafr, Anxa1, Sdc2, Trpv4, Atp2a2, Bmp4, Cbs, Arhgef4,
Piezo1, Ctss, Aggf1, Slc4a7, Palmd, Arhgef26

Gene list: Abnormal Vascular Endothelial Cell Physiology MP:0004003
